PURA (purine rich element binding protein A)
Homo sapiens, ChEA3 tissue library, breast

Content: genes co-expressed with the factor in samples of this tissue

Co-expressed genes (300):
AC068831.12, IMP3P1, POM121L10P, OR7A18P, CTD-2555K7.3, U51561.1, FGFR3P1, RP11-345P4.11, DUSP8P2, RP5-998G20.1, IZUMO1R, CICP7, RP11-20P5.2, DPEP3, RPSAP34, DMRTB1, AC093166.2, C10orf62, SHC1P1, KRT8P19, AC114814.2, ACNATP, MTND2P17, GAPDHP45, NPAP1P6,
ACTL7B, OR2P1P, R3HDM4, OR51S1, RP4-562J12.1, PEAK3, RPSAP66, MRPS21P2, NYX, TMEM17, AC138035.3, SPMAP1, CLRN2, ZNF555, AC002523.1, RP1-159M24.1, ADAMTSL1, OR10H1, GYG1P1, IL17B, MARK2P17, ECM1P2, LY6L, GNAT1, KRT74,
SLC4A9, BMS1P8, UGT2A2, OR4A4P, FGF6, AC097523.1, PHOX2B, OR2L1P, RP1-169K13.3, CAPZA3, OR4B1, UBBP3, RP11-548K12.7, NUS1P3, DRD3, RP11-963H1.1, CH507-236L23.5, DMC1, AC062016.2, RPL34P29, TAAR2, SERPINA2, GLUD1P3, SLC25A36P1, IFNA10,
RP11-570J4.2, RP11-351O2.2, GGTA2P, RP11-420L9.2, DAGLB, LA16C-60H5.7, POU5F1P6, BCAR1P2, AC104131.1, AC006130.4, FATE1, OR4G4P, AC111200.7, TAS1R2, LHFPL1, KRTAP4-5, IFNLR1, GLTPD2, RP11-548K12.6, RP11-344N17.6, PLPP4, GAPDHP23, RP11-959I15.1, LGI3, SPATA31F2P,
OR6J1, TMEM229A, RUFY3, RP11-6B19.3, AC006022.4, RP11-29B11.5, KRT27, AF238378.7, NTSR2, RP13-672B3.5, TNRC18P2, OR1A1, KRTAP5-5, HMGB3P7, POM121L4P, RP11-417B4.3, GPR83, KRTAP10-3, ASIC2, SLAMF1, IGHVII-78-1, CICP19, ALG1L15P, RP11-424C20.2, TMEM235,
RP11-810H18.1, MPC1L, RRP7A, AC013399.3, HIGD1AP14, CTDP1, RP11-395C3.1, CST13P, CBFA2T2, REG1B, RP11-116B19.2, CDNF, ZAN, LCN9, KIR2DL2, MAGEA10, AC104308.2, OR2T27, RP11-457I16.4, MAG, AQP2, RBM8B, SALL4P6, IL3, NR1H3,
MTCO1P52, DNAJB1P1, RP11-492D6.3, SERPINH1P1, RPL18AP16, RPSAP15, OR4A42P, TMEM97P1, KRTAP4-1, MRGPRX3, AC005722.4, DENND1C, ADAD1, SFPQP1, RP11-1360M22.2, TEX55, CCN6, GRAMD4P6, GAPDHP21, AC010240.3, BPIFB4, GLT6D1, DUSP8P1, ATOH7, GLUD1P2,
GOLGA2P4, SSTR4, R3HDML, FKBP11, RP11-368P15.1, SIGLEC12, RFKP2, HMGN1P2, CD2, PGA5, CRLF2, RP11-356C4.6, RIBC1, ATP4A, PRSS36, MUC17, CTC-295J13.3, GAPDHP48, PTP4A1P3, PDE4C, OR2L2, IGKV2D-18, CACTIN, HNRNPA1P39, NKX2-3,
CAPN14, OR7A1P, OR2A7, RP11-267M23.6, TTBK1, LIPM, ZMYND15, RP11-24M17.5, AL022345.10, CLUHP3, RP11-335G20.7, RP11-404G16.2, AC009518.2, NF1P12, OR8G1, RPP25L, AF196972.4, TRIM24, SMAD4, SSX6P, HLA-J, KCNT2, AC005336.5, VRTN, DMRTA2,
SNX18P9, LL22NC03-80A10.6, RP13-93L13.2, OPN4, ULBP2, CTD-2200P10.1, MROH7-TTC4, RP11-791G16.4, TOMM40L, POU2F3, CCDC12, NKX2-6, DEFA5, RP11-409K20.7, SF3B5, RP11-146E13.5, OR7E158P, FOXP3, MYLKP1, RP13-444K19.1, OR52B6, CTD-2160D9.1, MTCO2P9, OR51H2P, SSTR5,
PRR13P3, FOXL2, EPC1, IMP3, CSF2RB, ZNF415, OR2A5, HSD3BP1, TRIM49D2, ZSCAN20, OR6C2, KLF2P1, MEP1AP4, ZSCAN5B, ERICH4, KIR2DP1, RPSAP40, ZFYVE21, POM121L6P, MUC22, DXO, OR10H2, SLC25A6P1, BARHL1, ZNF274,
KIF4CP, ZNF689, RP11-556O9.3, RP13-279N23.2, MNX1, HYPK, KRTAP4-9, SLC36A3, RP11-1109M24.13, OR1S2, CRYGEP, ZNF71, IGHVII-53-1, SETP4, RP3-341D10.1, CTBP2P2, RP11-439M15.1, DEF6, SIGLEC21P, GKN1, CRYGN, GBX2, RP11-864J10.2, RPL6P25, RASGRP3
